# RP13-638C3.4

Organism: Homo sapiens
Source: miEAA, NPInter mature

microRNAs (16):
hsa-miR-143-3p, hsa-miR-151a-3p, hsa-miR-192-3p, hsa-miR-215-5p, hsa-miR-335-3p, hsa-miR-346, hsa-miR-34a-3p, hsa-miR-3529-5p, hsa-miR-379-3p, hsa-miR-488-3p, hsa-miR-495-3p, hsa-miR-532-3p, hsa-miR-5688, hsa-miR-670-5p, hsa-miR-6835-3p, hsa-miR-758-3p
